molybdenum ion binding
Bos taurus, Gene Ontology annotations

Binding to a molybdenum ion (Mo).

Identifier: GO:0030151
Synonyms: Mo ion binding; molybdenum binding
Parent terms: is a transition metal ion binding
Aspect: molecular function
Evidence codes: IBA biological aspect of ancestor; IDA direct assay; IEA electronic annotation

Genes annotated directly (5):
- MOCOS (molybdenum cofactor sulfurase): enables, IEA
- MTARC1 (mitochondrial amidoxime reducing component 1): enables, IEA; IBA
- MTARC2 (mitochondrial amidoxime reducing component 2): enables, IEA; IBA
- SUOX (sulfite oxidase): enables, IEA
- XDH (xanthine dehydrogenase): enables, IDA PMID:11005854
